# SPONASTRIME dysplasia ORPHA:93357

Organism: Homo sapiens
Source: Enrichr library Orphanet Augmented 2021
Set type: genes associated with a disease
Resource: http://www.orphadata.org/

Genes (101):
DBF4B, TOMM40, TROAP, CBX2, SAPCD2, AUNIP, RNASEH2A, ZWINT, TIMELESS, HAUS5, KIFC1, ASF1B, RRM2, AURKB, TONSL, KIF23, PIF1, KIF2C, CHAF1A, NCAPG2, PKMYT1, CDC25A, BOP1, FANCI, E2F1,
CDT1, PRC1, MYBL2, GINS2, NOC2L, POLE, PTBP1, TICRR, GTSE1, POLD1, RAD54L, UBE2S, POC1A, GINS4, CENPA, CAD, TEDC2, TCOF1, HJURP, TK1, SPC24, MCM10, MCM2, PFAS, RECQL4,
EME1, CDCA5, TRIP13, SPAG5, CDCA3, TPX2, LMNB2, CHTF18, ARHGEF39, DNMT1, RAD51, FOXM1, CDC45, FANCA, CDC20, CDC6, BUB1B, PLK1, DDX12P, BIRC5, ESPL1, MYO19, ORC1, PRR11, IQGAP3,
NCAPH, CDCA8, HROB, TRAIP, NCAPD2, CENPO, GTPBP3, C19orf48P, EXO1, HASPIN, BUB1, RCC1, KIF18B, DDX11, DTYMK, MCM7, PGAM5, ARHGAP11A, WDR62, CCNF, MCM4, MCM5, GINS1, UHRF1, THOP1,
LIG1
